# positive regulation of heart rate involved in baroreceptor response to decreased systemic arterial blood pressure

Organism: Rattus norvegicus
Source: Gene Ontology annotations
Aspect: biological process
Evidence codes: ISO sequence orthology

Any process that activates, maintains or increases the frequency, rate or extent of heart contraction as a result of the baroreceptor response to decreased blood pressure.

Genes annotated directly (1):
- Chrna7 (cholinergic receptor nicotinic alpha 7 subunit): acts upstream of or within, ISO

Identifier: GO:0001988
Synonyms: positive control of heart contraction rate in baroreceptor response to decreased blood pressure; positive regulation of cardiac contraction rate in baroreceptor response to decreased blood pressure; up regulation of heart contraction rate in baroreceptor response to decreased blood pressure; up-regulation of heart contraction rate in baroreceptor response to decreased blood pressure; upregulation of heart contraction rate in baroreceptor response to decreased blood pressure
Parent terms: is a positive regulation of heart rate; part of baroreceptor response to decreased systemic arterial blood pressure
